# Primary_spermatocyte

Organism: Homo sapiens
Source: Enrichr library Jensen TISSUES
Set type: genes or proteins expressed in a tissue or cell type
Resource: http://tissues.jensenlab.org/

Genes (11):
PLCXD1, DHRSX, ALKBH4, POTEH, PICSAR, POTED, LIN52, CIB3, POTEG, CCDC33, HSA-MIR-383-5P
